Organism: Homo sapiens
Source: Harmonizome dataset COMPARTMENTS Text-mining Protein Localization Evidence Scores
Set type: cellular component
Association: protein-cellular component associations from automated text-mining of biomedical literature
Measurement: association by text-mining

Genes (11):
CSNK1D, MAML1, DBF4, CDC7, CENPC, ESPL1, CDC20, AURKB, DES, CDK1, CSN1S1

Gene list: monopolin complex
A protein complex required for clamping microtubule binding sites, ensuring orientation of sister kinetochores to the same pole (mono-orientation) during meiosis I. In the yeast S. cerevisiae this complex consists of Csm1p, Lrs4p, Hrr25p and Mam1p; in S. pombe Psc1 and Mde4 have been identified as subunits. (Gene Ontology, GO_0033551)
